Disease: Renpenning syndrome
Species: Mus musculus
Database: Rat Genome Database disease ontology annotations
Description: An intellectual disability that is characterized by small head size (microcephaly), long narrow face, short stature, small testes, and intellectual deficit which follows X-linked inheritance and presents most often in males.
Identifier: DOID:0060179
Synonyms: Golabi-Ito-Hall syndrome; Hamel Cerebropalatocardiac Syndrome; MRX55; MRXS3; MRXS8; Porteous Syndrome
Parent terms: is a syndromic X-linked intellectual disability; is a X-linked recessive disease; is a cerebral palsy
Evidence codes: IAGP association of genotype and phenotype; ISO sequence orthology

Genes annotated directly (1):
- Pqbp1 (polyglutamine binding protein 1): IAGP from MouseDO; ISO from OMIM; ISO from ClinVar PMID:14634649; 1 more
